# ZR7530

Organism: Homo sapiens
Source: Harmonizome dataset CCLE Cell Line Gene Expression Profiles
Set type: cell line
Association: gene-cell line associations by differential expression of gene across cell lines
Measurement: gene expression by microarray

High expression (496):
SCGB2A1, CLEC3A, FMOD, BLTP2, CWC25, BPIFA4P, PIGS, POLDIP2, VMA12, BPIFB6, CYP2B7P, SCGB1D2, GLI4, NUFIP2, MLLT6, EGF, APPBP2, WNK4, PIP4K2B, SPAG5, SDF2, NFE2L1, PSMB3, LOC440434, SNX11,
VEZF1, ZNF652, UNC119, ZFP41, PDK2, KCTD3, DOP1B, SRARP, CRNKL1, ENPP5, KIF16B, MIA3, SCGB2A2, SLC25A16, BPIFB2, TMEM86A, BPIFB4, SELE, RGS11, PHF20L1, CACNA1D, TLR5, ARHGAP35, MAGED2, PRRT3,
LASP1, SLC24A3, RAD21-AS1, PCGF2, HOXB4, SOCS7, CIART, CLMN, FSIP1, TDRD1, PDXDC1, EBAG9, CCNG2, S100A14, SEC23IP, SLC46A1, HOXB2, VPS28, ZNF696, MRPL45, BPIFB1, SLC13A2, LGALS8, CISD3, ARFIP2,
PTK2, AATF, MAGI3, ENY2, CEP95, PDCD6IP, SHANK2, LOC100507316, UTP23, HOTAIR, COG2, PPM1D, PREX1, SLC9D1, HOXC12, NAA20, LRRN2, YIPF1, RSKR, ARFGEF3, CSAD, WDR26, SYBU, SPDEF, TRPS1,
EIF3H, SYT7, EPB41L4A, TGFB3, ABCC11, TOB1, ANKRD30A, ANKRD30B, PHKB, HOXC11, DEGS2, DPY19L3, PSMD5, SEC16A, SRCIN1, GGPS1, CLTC, ITPKC, NAPA, GPD1L, MRPL13, FAAH, PRKAA2, NUDCD1, CHRM1,
CACNG4, ZHX1, OTOR, NXNL2, GOLM1, IQGAP3, GALNT7, MUC2, TFF3, TRIM3, RASD1, SLC45A4, AR, UBE2Z, HOXB3, NCOA2, SHARPIN, MKS1, CD164, CYP4Z2P, ARFGEF1, BCAS1, SCP2, C1orf115, NFIA,
PCAT6, CALCOCO2, ADIRF, PHB1, PIP, PRRC1, DEPTOR, CCDC125, GRHL2, ZFYVE21, SOX13, RAB3GAP2, RNF19A, REEP5, ZNF552, ERBB2, PNPLA7, IQSEC1, PANK3, GLYATL1, PIK3R3, PGAP3, CRISP3, CCDC149, UGDH,
YWHAZ, SGMS2, PLA2G12A, TC2N, IGFBP5, NECTIN4, SKP1, TBX22, TRAPPC9, EPN3, AKT1, ATP5MC1, ARFIP1, COIL, TSPYL1, ZBED6, PABPC3, MAB21L4, ARID4B, GRB7, TBC1D30, ACSL1, PLEKHS1, ZG16B, SEPTIN4,
TTC36, STARD3, WFS1, MPP7, HDAC11, DIO1, PRLR, ST3GAL1, LONP2, RNF39, IFT20, IL17RC, LOC100507156, TBX3, TRIL, FAM221B, ZC3H11A, NTAQ1, AZGP1, GRINA, SLC16A14, ACACA, SOD3, SLC2A10, ARL1,
SIPA1L3, ZNF587, AZIN1, SNF8, CREB3L4, PBX1, C5AR2, TMEM62, TMEM8B, AKAP1, NUCKS1, LRFN2, KIAA1671, MARCHF5, BNIPL, LOC100131347, SMIM14, CTNND2, GUCD1, HLF, PAK4, EDEM3, TRIP11, FAIM2, VIPR1,
DOK7, KIAA1210, PATZ1, HMGCS2, ACADSB, XBP1, MAF1, MSMB, ESR1, NME6, SPMIP5, KLHL2, KDM5B, SYCP2, ALDH3B2, CDC73, HOXC10, SELENBP1, MGC27382, ACACB, GOLGB1, LMTK3, SLC22A5, HOXC13, ETNK2,
SCYL3, MALAT1, EOLA2, PBOV1, ZFTRAF1, KLHDC7A, HOXC4, FAH, BLVRB, FBXO32, GUK1, DYNLRB2, MIEN1, DNAJC21, KIF12, MMEL1, ACBD3, ANXA9, DHCR24, ROR2, MLNR, PATJ, AKAP9, LIMK2, PPT1,
PRODH, ERGIC1, B3GALNT2, LOC283588, IRX5, RNF139, SEC62, ADCK5, TFAP2B, CAPN13, MTMR3, MMP26, PLXNB2, HOXC6, CUEDC1, CASD1, TMPRSS12, SLAIN2, PDCD4, CNGA1, SCGB1D1, HHIPL2, TMF1, PEX11A, HOMEZ,
SLC25A18, ADIPOR1, IL1R1, ATXN8OS, FYCO1, C1QTNF9, LRATD2, FAM91A1, MTARC2, EMC2, FEM1C, PAPSS2, THSD4, JAKMIP3, VIRMA, MAPK10, DUSP16, LRBA, RAB18, ELAPOR1, SLC39A11, KCNE2, SDR16C5, TSKU, TMEM45B,
RIMS1, EFHD1, XIST, NXPH1, HACD3, WASHC5, SCN1A, ABCG1, FBXL6, PPFIBP2, COMMD10, ADGRV1, PNPLA2, CRAT, SUCO, EFCAB14, LOC401052, GREB1, INO80, NOD2, PLAA, UNKL, CREB3L1, ABAT, NAP1L2,
APOD, UBR5, RC3H1, HID1, GABPB1, UBR1, ABCC12, LNX1, CYB5R1, GOLGA5, KIFC2, ATG16L1, ENPP1, HCAR1, GPC5, SLITRK6, RAD21, VPS37C, MIR29C, SPOPL, MON2, PRELP, CPEB3, KMO, PI4K2B,
IGSF5, LRRC31, UGT2B17, EMP2, WSB1, SLC7A13, MMUT, ARF1, OCRL, IGSF3, CHD6, PSCA, C2orf72, SNAP23, SLC4A8, PEX19, CX3CL1, MESP2, LINGO1, FCGR3B, SNX27, CDYL2, SLC44A4, CRY2, DBP,
ST13, SLC49A3, CRACR2B, MS4A14, PTPRF, TNFSF15, NBEAL2, ATAD2, REG3G, KIAA0513, EXOC6, ATP13A4, TAS2R38, FOXA1, MLPH, SECISBP2L, RCOR3, ZNF233, GPAA1, GALNT6, RIPOR3, SELENOP, CPNE4, CYTH2, PHF12,
DNAJA4, COPS7A, APOF, TRH, PRUNE1, DGAT1, YPEL2, SELENOW, AAGAB, TMED3, GHR, GPR160, ACSF2, UBOX5, PPP2R5A, EIF4E3, LIN28A, KCNJ11, MTMR12, DDX17, TMEM106A, PDZD2, SPAG5-AS1, GATA3, TMPRSS3,
CARD14, FLJ39080, PHEX, GSTM3, PEX11B, ADCY6, HSPA2, PAIP2, ACSS3, BCAM, TMPRSS13, PI4KA, SHROOM3, TFF1, HSPA1A, S100A16, TP53INP1, CA12, SNRPE, RNF103, BRWD1

Low expression (306):
CCT8, MED10, MRPL39, KARS1, ACD, NARS2, GIT1, CHMP4A, NUP88, SIK3, UTP4, CIAO2B, PLEKHM2, CRLF3, IMPA1, EDC4, SACS, MTRFR, DOHH, CPOX, FAHD2A, BLMH, EFTUD2, CPNE1, CNP,
USP16, PABPC1L, VEGFB, PELI1, NFU1, AGPS, SH3KBP1, PLSCR1, ATAD3A, COQ10A, TXNL4B, PSMC3IP, RPUSD4, AARSD1, SERGEF, INTS4, HSD17B11, UNC45B, ZNF559, NKIRAS2, IGF2BP3, PSMB10, PRKD3, WRAP53, HSPBAP1,
CCDC90B, ATP5PF, MRM1, KCNH1, STOML2, HIKESHI, TMEM107, CCDC82, UTP6, LOC90246, FYRD1, SUMF2, YBEY, TTF1, C2orf42, PREX2, CCNH, RAG1, DCPS, PTDSS1, NKAIN2, LOC90784, IFNAR2, RP9P, CEP164,
OTOGL, CFAP70, INVS, TRAPPC2L, TMUB2, SH2B3, CPSF3, C18orf54, TMEM39B, RMC1, ZNF670, EOGT, TSLIG3B, SPINT3, PSAT1, DDX52, TOR1A, NCOA7, CEP57, CTSC, JRKL, NOS3, IRAK1, RBBP8, ZC3HC1,
TMX4, MED17, DGUOK, TAF15, MED1, SACK1C, ING3, SPINDOC, ECHDC1, ZNF653, RP9, APOBEC3F, PM20D2, KPNB1, ZNF23, TIMM44, NAGS, NMI, EIF1, PMAIP1, ZPR1, PSPN, THNSL1, NKAPP1, LRRC37B,
ZDHHC4, TMEM35B, ZNHIT3, BIN3, CCDC137, MRPL10, SLC9A6, ATXN1L, GPN1, FOXN2, PSMG4, SNHG12, MAK16, PBX3, USP25, SYCP2L, RPS6KA3, TTC27, KRT34, PPP1R8, TMEM231, ULBP3, ADA, DNAJC7, CCNDBP1,
IFRD1, MRPS15, ALKBH8, LCAT, ZDHHC2, RPA2, IRGM, ENKD1, PANK1, HMGN4, MTHFD1L, MIIP, TMEM101, PGS1, ALX3, OR1G1, TMEM208, CRYBG3, RNASEH2C, CHORDC1, IST1, POFUT4, RNF145, AFG3L2, METTL21A,
ZNF549, TPST1, RFPL2, NEURL4, CNOT9, HMBS, ODC1, DVL2, NIP7, COPS3, CWH43, TRAPPC3, DDOST, TMEM126B, LPCAT4, GPN2, TBPL1, BANP, SYNRG, IGHV3-73, CERK, BACH1, CFAP97D1, FAM228A, ZBTB18,
EHBP1, DDX10, OSBPL3, INO80C, PWP2, NTMT1, C16orf95, DHX38, SLC16A1, SPATA31E1, SLC7A6OS, TPI1, DIPK2A, HYOU1, TMEM64, MAPK7, VGF, TMEM126A, EIF3I, ORMDL1, GTPBP8, FBXL12, SDHB, EMC1, EXOSC3,
ARHGAP6, ARL13B, EXTL2, NT5C, PRMT6, TEX10, NPC1, ZNF426, ARPC1B, PRCP, SLC25A14, FASTKD1, LTN1, MAB21L1, CEP72, ME2, INTS11, FADS1, EMC8, ATP5IF1, EXOSC8, TOMM34, BMAL2, TEFM, EXOC3,
FDX1, CTU2, GABPA, ARL6IP6, VPS4A, STXBP3, LAMA2, MYL6B, SPAG7, SNRPD1, LYN, GALNTL5, P3H1, SPATA24, STRIP1, LPCAT1, METTL5, ODAPH, GRIN3B, ALKBH3, LRRC39, GSS, MTNR1B, NFATC2, MAP4K4,
MED24, JMJD6, TMEM130, MYO19, ADH5, CHCHD7, RBM28, POLR3G, ZDHHC11, DNAJC8, MOB1B, LOC100506379, ADI1, TTL, TRBV24-1, CCDC138, LOC286359, CCKAR, WDR18, MITD1, PCGF5, NUDT9P1, CEP192, ZSWIM7, KCNT2,
FANCA, C21orf91, KIAA2013, CCDC107, MNMIP1, SYNE3
